Organism: Rattus norvegicus
Source: Gene Ontology annotations
Aspect: biological process
Evidence codes: IEP expression pattern

Genes annotated directly (6):
- Adm (adrenomedullin): involved in, IEP PMID:16278779
- Crh (corticotropin releasing hormone): involved in, IEP PMID:21621194
- Mdm2 (MDM2 proto-oncogene): involved in, IEP PMID:16790648
- Oxt (oxytocin/neurophysin I prepropeptide): involved in, IEP PMID:1943445
- Pnmt (phenylethanolamine-N-methyltransferase): involved in, IEP PMID:19120141
- Th (tyrosine hydroxylase): involved in, IEP PMID:15896472

Further genes annotated to more specific terms (35):
- Opa1 (OPA1, mitochondrial dynamin like GTPase)
- Prkn (parkin RBR E3 ubiquitin protein ligase)
- Ep300 (EP300 lysine acetyltransferase)
- Golph3 (golgi phosphoprotein 3)
- Cd4 (Cd4 molecule)
- Nanog (Nanog homeobox)
- Ppargc1a (PPARG coactivator 1 alpha)
- Lrrk2 (leucine-rich repeat kinase 2)
- Hnrnpd (heterogeneous nuclear ribonucleoprotein D)
- Ptafr (platelet-activating factor receptor)
- Cfl1 (cofilin 1)
- Zfp683 (zinc finger protein 683)
- Hnf1a (HNF1 homeobox A)
- Plcb1 (phospholipase C beta 1)
- Fads1 (fatty acid desaturase 1)
- Cdk4 (cyclin-dependent kinase 4)
- Itgam (integrin subunit alpha M)
- Foxp3 (forkhead box P3)
- Serpine1 (serpin family E member 1)
- Zc3h12a (zinc finger CCCH type containing 12A)
- Sirt1 (sirtuin 1)
- Grk2 (G protein-coupled receptor kinase 2)
- Lipa (lipase A, lysosomal acid type)
- Larp1 (La ribonucleoprotein 1, translational regulator)
- Ifitm5 (interferon induced transmembrane protein 5)
- Cav3 (caveolin 3)
- Plcg1 (phospholipase C, gamma 1)
- Cyp1a1 (cytochrome P450, family 1, subfamily a, polypeptide 1)
- Atp5f1b (ATP synthase F1 subunit beta)
- Arpc2 (actin related protein 2/3 complex, subunit 2)
- Abcb4 (ATP binding cassette subfamily B member 4)
- Icam1 (intercellular adhesion molecule 1)
- Grin2b (glutamate ionotropic receptor NMDA type subunit 2B)
- Hnrnpk (heterogeneous nuclear ribonucleoprotein K)
- Ucp3 (uncoupling protein 3)

GO term: response to ether
Any process that results in a change in state or activity of a cell or an organism (in terms of movement, secretion, enzyme production, gene expression, etc.) as a result of a ether stimulus.
Identifier: GO:0045472
Parent terms: is a response to oxygen-containing compound
Child terms with annotated genes: cellular response to ether (21); response to rapamycin (11); response to diphenyl ether (1); response to fenofibrate (3); response to 2-O-acetyl-1-O-hexadecyl-sn-glycero-3-phosphocholine (2); response to ionomycin (8); response to curcumin (10)
